# pha-2 (Homeobox protein HEX homolog pha-2)

Organism: Caenorhabditis elegans
Source: GTRD 18.06
Method: at least one ChIP-seq meta-cluster of the factor in the promoter, -1000 to +100 bp from the transcription start site

Bound genes (17):
- C51F7.4 (ncRNA)
- ears-2 (Nondiscriminating glutamyl-tRNA synthetase EARS2, mitochondrial)
- C51F7.3 (ncRNA)
- sls-2.4 (ncRNA)
- egg-5 (Inactive protein-tyrosine phosphatase egg-5)
- ZK994.t2 (tRNA-Lys)
- R12E2.18 (ncRNA)
- C04A11.t1 (tRNA-Leu)
- ZK265.10 (ncRNA)
- ZK994.7 (ncRNA)
- T02E1.9 (ncRNA)
- C04G6.12 (ncRNA)
- uncp-18 (Syntaxin-binding protein 1)
- twk-5 (Potassium channel domain-containing protein)
- sre-23 (Serpentine Receptor, class E (Epsilon))
- W03C9.9 (ncRNA)
- B0334.12 (ncRNA)
